Organism: Homo sapiens
Source: Human Protein Atlas

Genes (79):
ACTL6B, ANG, BMS1, BOP1, BRD4, BRIX1, BYSL, C1orf159, CAPG, CCDC137, CCDC86, CENPH, DDX18, DDX21, DDX56, DENND4A, DNAJB13, DNTTIP1, DNTTIP2, DPPA4, DTWD1, DYRK1B, EBNA1BP2, EEF1AKMT3, ELL3,
EMG1, EMX1, ETV4, EXOSC8, FAM131A, FAM3A, FANCE, FTSJ3, GET4, GNL3, H1-10, HDAC9, HOXA13, IQGAP3, KAT6B, KLHDC9, KRR1, LACTB, LLPH, LRRN4, MAGIX, MED26, MKI67, MPHOSPH10, MYCL,
NBN, NIFK, NOC2L, NOL12, NOL7, NOL8, NUCLEOLIN, PAPSS1, PELO, PES1, PIN4, PRR19, RAD51AP2, RBL2, RBM34, RPF2, RRP1, RRP15, RRP1B, RSL1D1, SAMD1, SELENOO, SETD7, SURF6, TIGD1,
TP53TG5, UTP6, XNDC1N, ZNF202

Gene class: Mitotic chromosome (subcellular location)
